GO term: negative regulation of cell-substrate adhesion
Species: Canis lupus familiaris
Database: Gene Ontology annotations
Description: Any process that decreases the frequency, rate or extent of cell-substrate adhesion. Cell-substrate adhesion is the attachment of a cell to the underlying substrate via adhesion molecules.
Identifier: GO:0010812
Parent terms: is a negative regulation of cell adhesion; is a regulation of cell-substrate adhesion
Regulates: negatively regulates cell-substrate adhesion
Child terms with annotated genes: negative regulation of cell-matrix adhesion (23); negative regulation of substrate adhesion-dependent cell spreading (9)
Aspect: biological process
Evidence codes: IEA electronic annotation

Genes annotated directly: involved in, IEA (5):
- DMTN (dematin actin binding protein)
- FZD4 (frizzled class receptor 4)
- NOTCH1 (notch receptor 1)
- SPOCK1 (SPARC (osteonectin), cwcv and kazal like domains proteoglycan 1)
- WNT1 (Wnt family member 1)

Further genes annotated to more specific terms (27):
ITGB1BP1, AJAP1, AP1AR, PHLDB2, PTEN, SERPINE1, JAG1, RNF7, THBS1, SEMA3E, NEXMIF, CASK, CUL5, GBP1, FAM107A, PLET1, FBLN1, SPRY4, MYOC, RASA1, CAPN2, ADAM15, CORO1C, DLC1, RCC2,
HOXA7, TACSTD2
